microRNA set: IFNG
Species: Homo sapiens
Database: miEAA, TransmiR Transcription factors precursor

microRNAs (2):
hsa-mir-143, hsa-mir-145
